Set: Babesiosis
Species: Homo sapiens
Database: Enrichr library Rare Diseases AutoRIF ARCHS4 Predictions
Set type: genes associated with a disease
Resource: https://amp.pharm.mssm.edu/geneshot/

Genes (200):
HSD17B6, TAP1, AMPD3, CD40, UGT1A4, MAT1A, DHX58, CD4, CYP2C9, PLG, CFHR3, CEBPB, PROC, TPP1, FURIN, CYP2D6, ANGPTL3, ASL, C4BPA, XXBAC-BPG116M5.17, IFI30, CCR5, LILRB1, SLC66A2, LILRB2,
GBP7, PLAUR, MTND4P20, RP4-608O15.3, CFHR2, AFM, LILRB5, TNFAIP2, APOC1, SRC, CYP27A1, RNF19B, ANXA11, PRKCD, SIGLEC1, SPHK1, ITIH1, OGFR, GYS2, CREG1, MMP19, UROC1, ADORA2A, ALDH4A1, SIRPA,
C2, MBL2, OSGIN1, MAPKAPK2, TNFRSF1B, GRINA, UGT2B4, NUCB1, ACSL1, AOX1, IFNGR2, RELB, LAP3, UNC93B1, IL1RN, CFHR5, MSC, ICAM1, SLC22A1, CYP2C8, LGALS9, NFKB1, TCIRG1, CFB, FTL,
TMBIM1, LAMP1, HAO1, C8B, GLYCTK, CYP8B1, APOA5, F9, PIK3R5, ORM2, SPSB1, CD274, PPIF, AGXT, RAB20, SLAMF7, LAPTM5, NINJ1, SERPINC1, TNIP1, HPD, GSTO1, SLC15A3, DPYS, MOB3C,
VASP, STX11, MAP2K3, AKR1C4, GRN, SAA4, CTSA, CD68, INSIG1, ADH1A, PIK3AP1, EMILIN2, RHOG, FTCD, PIM3, HP, PAH, HPR, NFKBIE, MYO9B, KNG1, CTSZ, TRAF1, SLC2A2, SLC43A3,
NPL, CCRL2, SQOR, PSAP, C8A, IL15RA, ITIH4, BCL3, IL10RA, ACAA1, C3P1, PTPN1, FLVCR2, GLYAT, ABCD1, APOC4-APOC2, STAT5A, SLC22A7, CFHR4, FCGRT, GBP2, CPB2, C1QA, UGT2B7, CTSB,
ACP2, TNFRSF14, ORM1, TRIM25, ACSM5, C1QC, HPX, GPR84, PLEKHO2, ARG1, ZC3H12A, SLC25A47, IRAK2, CYP4A11, NFKB2, SERPINA4, ARAP1, CAPG, OSCAR, TICAM1, BAAT, LRG1, TDO2, LILRB4, HAO2,
ATF5, SBNO2, MGAT1, SIGLEC9, SLC2A6, SLCO1B1, PILRA, EHD1, PFKFB3, FMO3, STXBP2, POR, ELF4, BHMT2, TOM1, RP5-966M1.6, CD163, MAN2B1, NR1H3, GRAMD1A, HCK, RAB5C, CYP2E1, SDS, TYMP
